Organism: Dictyostelium discoideum
Source: Gene Ontology annotations
Aspect: molecular function
Evidence codes: IBA biological aspect of ancestor

Genes annotated directly (1):
- eIF5: enables, IBA

GO term: eukaryotic initiation factor eIF2 binding
Binding to eukaryotic initiation factor eIF2, a protein complex involved in the initiation of ribosome-mediated translation.
Identifier: GO:0071074
Parent terms: is a translation initiation factor binding
